Pathway: MAP kinase activation
Species: Rattus norvegicus
Database: Reactome, Enrichment Map gene sets
Identifier: R-RNO-450294.1
Note: members projected from human orthologs

Genes (44):
Atf1, Atf2, Dusp3, Dusp4, Dusp6, Dusp7, Fos, Ikbkg, Irak1, Irak2, Jun, Map2k3, Map2k4, Map2k6, Map2k7, Map3k7, Mapk1, Mapk10, Mapk11, Mapk14, Mapk3, Mapk7, Mapk8, Mapk9, Mapkapk2,
Mapkapk3, Nod1, Nod2, Ppp2ca, Ppp2cb, Ppp2r1a, Ppp2r1b, Ppp2r5d, Ripk2, Rps6ka1, Rps6ka2, Rps6ka3, Rps6ka5, Tab1, Tab2, Tab3, Traf6, Ube2v1l1, Vrk3
